GO term: response to unfolded protein
Species: Canis lupus familiaris
Database: Gene Ontology annotations
Description: Any process that results in a change in state or activity of a cell or an organism (in terms of movement, secretion, enzyme production, gene expression, etc.) as a result of an unfolded protein stimulus.
Identifier: GO:0006986
Parent terms: is a response to topologically incorrect protein
Child terms with annotated genes: cellular response to unfolded protein (54)
Aspect: biological process
Evidence codes: IEA electronic annotation; ISS sequence or structural similarity

Genes annotated directly (1):
- TRAM1 (translocation associated membrane protein 1): involved in, ISS

Genes annotated directly: involved in, IEA (8):
CREBRF, DDIT3, DNAJB5, ERP44, HERPUD1, HSPH1, JKAMP, STT3B

Further genes annotated to more specific terms (52):
A0A8I3MQ85 AATF ABCB10 AMFR ATF3 ATF4 ATF6 ATF6B BAG3 BCL7B CDK5RAP3 CREB3 DAXX DERL3 DNAJC10 EDEM2 EDEM3 EIF2AK3 EIF2S1 ERLEC1 ERN1 ERN2 ERO1A HERPUD2 HSPA5
HSPB8 HSPD1 HYOU1 MANF NFE2L2 OPTN OS9 PARP16 PARP6 PTPN1 QRICH1 RHBDD1 RNF7 RPAP2 SELENOS SERP1 SERP2 STUB1 TM7SF3 TMBIM4 TMBIM6 TMTC4 TSLIG1 VAPB WFS1
XBP1 YOD1
